GO term: negative regulation of apoptotic signaling pathway
Species: Canis lupus familiaris
Database: Gene Ontology annotations
Description: Any process that stops, prevents or reduces the frequency, rate or extent of apoptotic signaling pathway.
Identifier: GO:2001234
Synonyms: negative regulation of apoptotic signalling pathway
Parent terms: is a negative regulation of signal transduction; is a negative regulation of apoptotic process; is a regulation of apoptotic signaling pathway
Regulates: negatively regulates apoptotic signaling pathway
Child terms with annotated genes: negative regulation of release of cytochrome c from mitochondria (10); negative regulation of mitochondrial outer membrane permeabilization involved in apoptotic signaling pathway (9); negative regulation of extrinsic apoptotic signaling pathway (40); negative regulation of intrinsic apoptotic signaling pathway (49)
Aspect: biological process
Evidence codes: IBA biological aspect of ancestor; IEA electronic annotation

Genes annotated directly (2):
- TMBIM6 (transmembrane BAX inhibitor motif containing 6): involved in, IBA; IEA
- A0A8I3MQ85: involved in, IBA; IEA

Genes annotated directly: involved in, IEA (11):
- BCL2 (BCL2 apoptosis regulator)
- PPEF2 (protein phosphatase with EF-hand domain 2)
- TMBIM1 (transmembrane BAX inhibitor motif containing 1)
- MAPK8IP2 (mitogen-activated protein kinase 8 interacting protein 2)
- FAIM2 (Fas apoptotic inhibitory molecule 2)
- BDNF (brain derived neurotrophic factor)
- NR4A2 (nuclear receptor subfamily 4 group A member 2)
- GATA4 (GATA binding protein 4)
- WNT16 (Wnt family member 16)
- MAZ (MYC associated zinc finger protein)
- QARS1 (glutaminyl-tRNA synthetase 1)

Further genes annotated to more specific terms (96):
EYA3, CFLAR, SLC25A6, PARL, MMP9, SFRP2, MPV17L, PEA15, ACAA2, KDM1A, DDIAS, GSK3B, SERPINE1, IGF1, AR, HGF, ARHGEF2, ARMC10, MCL1, PRKN, BRCA1, PINK1, CD74, MARCHF7, PTPN1,
ACKR3, PTGER2, RELA, CTNNB1, BMP4, SLC25A4, SLC35F6, SNAI2, HTT, CLU, SIAH2, TMEM161A, TNF, PPIF, SELENOS, ATF4, LGALS3, EYA2, SYVN1, MDM2, SCG2, DNAJA1, HMOX1, SNAI1, ITGAV,
CSF2, PPEF1, NME5, EYA1, GHITM, PSMD10, TERT, ACVR1, A0A8I3Q5C3, HYOU1, SOD2, XBP1, FGG, MAPK7, EYA4, IL1B, IFI6, HERPUD1, MDM4, FAIM, CCAR2, CDKN2D, SLC25A5, LOC478277, TRIM32,
LRRK2, GATA1, HIF1A, RIPK1, NFE2L2, FZD1, UNC5B, PRELID1, IKBKG, BAG5, HSF4, CREB3, GDNF, SLC25A31, WNT1, CXCL12, MIF, ATAD5, FGB, GPX1, RNF34
